Organism: Homo sapiens
Source: ChEA3 tissue library, muscle
Content: genes co-expressed with the factor in samples of this tissue

Co-expressed genes (300):
SCAF1 PEX14 ZC3H3 SCYL1 ZNF282 RBM42 CHERP UBALD1 TMUB1 NOC4L TBL3 HSPBP1 MED16 ZNF319 UBE2J2 CIZ1 MLST8 GSK3A FBRS FIZ1 SGTA HGH1 RNF167 TBC1D10B RNPEPL1
INTS15 PRCC DCAF15 XAB2 SCRIB CCDC22 VPS37C TAB1 AKT1S1 TUT1 IRF2BP1 SHARPIN CTB-50L17.10 PELP1 CRTC2 SETD1A USP20 KLC2 SART1 EPN1 PTPN23 NAA80 WBP2 AXIN1 POLRMT
ESS2 C11orf68 PPP6R1 COASY CTU2 REXO1 TOLLIP ASCC2 MAP1S GIT1 CCDC124 SCAMP3 GPS1 ZNF579 GMEB2 EVI5L ATP6V0C ARL8A DOHH EEFSEC MAP2K2 CCDC106 FAM234A MBD3 ERAL1
SAC3D1 ULK1 CDK11B FBRSL1 ATAD3A EMD UBE2M MRPL4 DUS1L SYMPK FZR1 PTOV1 TBC1D25 DDX54 LONP1 RFNG MON1A ZNF212 CLASRP PAF1 SZRD1 CHMP4B ENTREP3 ABCD1 SF3A1
RAB11B DNM2 GTF3C5 WDR24 PRPF6 TRMT1 TAF6 SYVN1 TSR3 TELO2 BCL2L12 TRMT2A MED25 RANBP3 GNA11 ZNF787 CDC34 CCDC9 ZSWIM9 CNOT3 MUL1 RAB40C GRK2 RFX1 MCAT
ZNF408 TMEM222 ANAPC2 PKN1 MGRN1 PCIF1 MARK2 HSF1 CLPTM1 FBXL15 REXO4 ZFAND3 CLPP NELFB SLC35A4 ARMC7 RNF220 UPF1 VAC14 TCEA2 THAP4 RNF187 TSSC4 ZFTRAF1 SSNA1
INTS1 NPRL3 LRCH4 ZNF865 CDIP1 SLC2A4RG SRP68 BTBD2 TMEM161A ABHD17A YJU2 COPS6 PYCR2 LRRC14 TRABD ZFPL1 MBD1 ATG9A ZNF598 CCDC97 RNF126 NAPA ZNF358 PPDPF PRR12
MRPL12 SPATA2 MARK4 SF3A2 SELENOO GADD45GIP1 USP21 ZNF444 UBQLN4 DDX28 PMVK BOP1 PSMD3 AGPAT1 TESK1 ZNF574 TUFM RPUSD1 CNPPD1 DLGAP4 TPRN LRP3 CXXC1 TMEM250 PIP4P1
FLYWCH2 MED24 ABHD8 R3HDM4 ATP5MF-PTCD1 SP2 MEPCE SAFB CTF1 CSNK1G2 GPATCH3 INPP5E RALY FARSA DNAJC4 SNAPC4 POLR2E CUEDC2 TMEM175 TICAM1 THAP7 CCDC71 TIMM44 MIER2 GGA3
CCDC92 MYBBP1A TMEM109 ZNF384 CHMP6 BAG6 MAP7D1 CSNK1D TSNARE1 TFPT HNRNPUL2-BSCL2 DNAJC11 ACTMAP VAMP2 MIIP NUBP2 PLEKHM2 KAT5 FRS3 CLTB TSPAN17 TJAP1 CHMP1A ADPRS PI4KB
NAA10 RABL6 ZNF446 E4F1 DEAF1 NFKBIL1 PSKH1 OCEL1 MCOLN1 MAP2K7 NSUN5 HMBS SSU72 PPP2R5D CERS1 UCK1 SARS2 UBL7 SLX9 AUP1 TMED1 PTPA FUZ HECTD3 CABLES2
POLL GET4 TAF6L YTHDF1 MAP3K10 BICRA ZFYVE19 RNF208 FLOT1 DHX37 ATN1 GLI4 THOP1 HMCES FKBP8 MAP1LC3A DNTTIP1 FLOT2 KIAA2013 ADRM1 SLC33A2 KRI1 REPIN1 MPND UBXN1

Transcription factor: ZNF777 (zinc finger protein 777)
